mir208a
Homo sapiens, Harmonizome dataset GeneRIF Biological Term Annotations

microRNA 208a. microRNAs (miRNAs) are short (20-24 nt) non-coding RNAs that are involved in post-transcriptional regulation of gene expression in multicellular organisms by affecting both the stability and translation of mRNAs. miRNAs are transcribed by RNA polymerase II as part of capped and polyadenylated primary transcripts (pri-miRNAs) that can be either protein-coding or non-coding. The primary transcript is cleaved by the Drosha ribonuclease III enzyme to produce an approximately 70-nt stem-loop precursor miRNA (pre-miRNA), which is further cleaved by the cytoplasmic Dicer ribonuclease to generate the mature miRNA and antisense miRNA star (miRNA*) products. The mature miRNA is incorporated into a RNA-induced silencing complex (RISC), which recognizes target mRNAs through imperfect base pairing with the miRNA and most commonly results in translational inhibition or destabilization of the target mRNA. The RefSeq represents the predicted microRNA stem-loop. [provided by RefSeq, Sep 2009] (NCBI Entrez Gene Database, 406990)

Set type: biological term
Association: gene-biological term associations from literature-supported statements describing functions of genes
Measurement: association by literature curation

Genes (3):
MIR1-1, MIR133B, MIR208A
